Organism: Macaca mulatta
Source: Gene Ontology annotations
Aspect: cellular component
Evidence codes: IEA electronic annotation

Genes annotated directly (1):
- HYDIN: located in, IEA

GO term: axonemal central pair projection
Part of the 9+2 axoneme, that occurs in most motile cilia, consisting of the projections off of the central pair of single microtubules.
Identifier: GO:1990718
Parent terms: is a cellular anatomical structure; part of axonemal central apparatus
